outer dynein arm
Homo sapiens, Harmonizome dataset GO Cellular Component Annotations 2023

Outer arm structure present on the outer doublet microtubules of ciliary and flagellar axonemes. Outer dynein arms contain 2-3 heavy chains, two or more intermediate chains and a cluster of 4-8 light chains. Inner and outer dynein arms have different functions in the generation of microtubule-based motility. (Gene Ontology, GO_0036157)

Link: http://amigo.geneontology.org/amigo/term/GO:0036157
Set type: cellular component
Association: gene-cellular component associations from curated gene annotations
Measurement: association by literature curation

Genes (9):
- NME8 (NME/NM23 family member 8)
- ODAD1 (outer dynein arm docking complex subunit 1)
- DNAI1 (dynein axonemal intermediate chain 1)
- DNAL1 (dynein axonemal light chain 1)
- DNAH8 (dynein axonemal heavy chain 8)
- DNAH5 (dynein axonemal heavy chain 5)
- DNAI2 (dynein axonemal intermediate chain 2)
- CFAP70 (cilia and flagella associated protein 70)
- DNAH17 (dynein axonemal heavy chain 17)
